Organism: Canis lupus familiaris
Source: Gene Ontology annotations
Aspect: biological process
Evidence codes: IEA electronic annotation; ISS sequence or structural similarity

Genes annotated directly (4):
- APOA2 (apolipoprotein A2): involved in, IEA
- TNF (tumor necrosis factor): involved in, IEA
- IL10 (interleukin 10): involved in, ISS
- APOA1 (apolipoprotein A1): involved in, IEA

Further genes annotated to more specific terms (7):
FOXP3, SLAMF1, SMAD7, TBX21, TGFB1, TGFB2, TGFB3

GO term: negative regulation of cytokine production involved in immune response
Any process that stops, prevents, or reduces the frequency, rate, or extent of cytokine production contributing to an immune response.
Identifier: GO:0002719
Synonyms: down-regulation of cytokine production during immune response
Parent terms: is a negative regulation of cytokine production; is a negative regulation of production of molecular mediator of immune response; is a regulation of cytokine production involved in immune response
Regulates: negatively regulates cytokine production involved in immune response
Child terms with annotated genes: negative regulation of T cell cytokine production (4); negative regulation of macrophage cytokine production (3)
